cell adhesion receptor activity
Gallus gallus, Gene Ontology annotations

The binding by a cell-adhesion protein on the cell surface to an extracellular matrix component, to mediate adhesion of the cell to the external substrate or to another cell and to initiate intracellular signaling. Cell adhesion receptors include integrins and cadherins.

Identifier: GO:0004895
Parent terms: is a signaling receptor activity; is a cell adhesion mediator activity
Aspect: molecular function
Evidence codes: IEA electronic annotation

Genes annotated directly (4):
- ITGA2B (integrin subunit alpha 2b): contributes to, IEA
- ITGB2 (integrin subunit beta 2): contributes to, IEA
- ITGB1 (integrin subunit beta 1): enables, IEA
- ITGB3 (integrin subunit beta 3): contributes to, IEA
